GO term: aggrephagy
Species: Arabidopsis thaliana
Database: Gene Ontology annotations
Description: The selective degradation of protein aggregates by macroautophagy.
Identifier: GO:0035973
Parent terms: is a macroautophagy
Aspect: biological process
Evidence codes: IBA biological aspect of ancestor

Genes annotated directly (3):
- AT2G44140 (Peptidase family C54 protein): involved in, IBA
- AT3G59950 (Peptidase family C54 protein): involved in, IBA
- APG5 (autophagy protein Apg5 family): involved in, IBA
